Organism: Sus scrofa
Source: Gene Ontology annotations
Aspect: biological process
Evidence codes: IBA biological aspect of ancestor; IEA electronic annotation

Genes annotated directly (3):
- FERMT3 (FERM domain containing kindlin 3): involved in, IBA; IEA
- ADA (adenosine deaminase): involved in, IEA
- DPP4 (dipeptidyl peptidase 4): involved in, IEA

Further genes annotated to more specific terms (5):
CD3E PIEZO1 PODXL SKAP1 WNK1

GO term: regulation of cell-cell adhesion mediated by integrin
Any process that modulates the frequency, rate, or extent of cell-cell adhesion mediated by integrin.
Identifier: GO:0033632
Synonyms: regulation of cell-cell adhesion mediated by integrin complex
Parent terms: is a regulation of cell-cell adhesion; is a regulation of cell adhesion mediated by integrin
Regulates: regulates cell-cell adhesion mediated by integrin
Child terms with annotated genes: negative regulation of cell-cell adhesion mediated by integrin (1); positive regulation of cell-cell adhesion mediated by integrin (4)
